Organism: Homo sapiens
Source: Enrichr library Orphanet Augmented 2021
Set type: genes associated with a disease
Resource: http://www.orphadata.org/

Genes (101):
A4GALT, ACTN4, ADAM15, ADAM9, AGRN, B4GALT2, BAIAP2L1, BCAR1, BMP1, CARD10, CCN1, CCND1, CD151, CD276, CDC42BPB, CDC42EP1, CDC42EP4, CNOT12, CTNNA1, CTNND1, CTTN, CUEDC1, CYFIP1, DHCR24, EIF4G1,
EPHA2, EPHX1, FAM114A1, FKBP9, FUCA2, GDF15, GNA11, GNG12, GPR39, HDLBP, HSPG2, IL13RA1, IL17RC, ITGB5, KAZALD1, KDELR2, LAMB2, LAMB3, LAMC1, LMNA, LRP5, LRRC59, LRRC8E, MARVELD1, MET,
MGST1, MICALL2, MYO1C, MYOF, NDST1, NECTIN2, NHERF2, NHSL3, NIBAN2, NR2F6, OSGIN1, P4HB, PACSIN3, PHLDA2, PLCB3, PLOD1, PLOD3, PLXNB2, POFUT1, PPIC, PPP1R26, PVR, QSOX1, RAB13, RHBDF1,
RRBP1, S100A13, S100A16, SDC1, SDC4, SDSL, SERINC2, SGMS2, SH3BP4, SHB, SIX5, SLC25A10, SLC4A2, SNX33, SPR, SRPX2, STEAP1, STEAP3, TEAD4, TMEM51, TMEM54, TNFRSF12A, TRIP10, TRIP6, TUBB6,
ZNF205

Gene set: Severe congenital hypochromic anemia with ringed sideroblasts ORPHA:300298
